Disease: hypoglycemia
Species: Caenorhabditis elegans
Database: Alliance of Genome Resources disease annotations
Description: A glucose metabolism disease that is characterized by abnormally low levels of blood glucose.
Identifier: DOID:9993
Synonyms: Fasting Hypoglycemia; hypoglycaemia; Postabsorptive Hypoglycemia; Postprandial Hypoglycemia; Reactive Hypoglycemia
Parent terms: is a endocrine pancreas disease; is a glucose metabolism disease
Child terms with annotated genes: adrenocorticotropic hormone deficiency (1); HMG-CoA synthase 2 deficiency (1); carnitine palmitoyltransferase I deficiency (2); hypoinsulinemic hypoglycemia with hemihypertrophy (2); hyperinsulinemic hypoglycemia (13)
Evidence codes: IEA electronic annotation

Associated genes (53):
- akt-1 (Serine/threonine-protein kinase akt-1): implicated via orthology, IEA based on AKT2 (Hsa)
- akt-2 (Serine/threonine-protein kinase akt-2): implicated via orthology, IEA based on AKT2 (Hsa)
- anmt-1 (Nicotinamide N-methyltransferase): marker via orthology, IEA based on Pnmt (Rno)
- anmt-3 (Nicotinamide N-methyltransferase-like): marker via orthology, IEA based on Pnmt (Rno)
- cat-2 (Biopterin-dependent aromatic amino acid hydroxylase family profile domain-containing protein;Tyrosine 3-monooxygenase): marker via orthology, IEA based on Th (Rno)
- cdk-7 (Cyclin-dependent kinase 7): implicated via orthology, IEA based on KIN28 (Sce)
- ctns-1 (Cystinosin homolog): implicated via orthology, IEA based on ERS1 (Sce)
- cyp-23A1 (CYtochrome P450 family): implicated via orthology, IEA based on CYP2C9 (Hsa)
- cyp-33A1 (CYtochrome P450 family): implicated via orthology, IEA based on CYP2C9 (Hsa)
- cyp-33B1 (CYtochrome P450 family): implicated via orthology, IEA based on CYP2C9 (Hsa)
- cyp-33C1 (CYtochrome P450 family): implicated via orthology, IEA based on CYP2C9 (Hsa)
- cyp-33C11 (CYtochrome P450 family): implicated via orthology, IEA based on CYP2C9 (Hsa)
- cyp-33C12 (CYtochrome P450 family): implicated via orthology, IEA based on CYP2C9 (Hsa)
- cyp-33C2 (CYtochrome P450 family): implicated via orthology, IEA based on CYP2C9 (Hsa)
- cyp-33C3 (CYtochrome P450 family): implicated via orthology, IEA based on CYP2C9 (Hsa)
- cyp-33C4 (CYtochrome P450 family): implicated via orthology, IEA based on CYP2C9 (Hsa)
- cyp-33C5 (CYtochrome P450 family): implicated via orthology, IEA based on CYP2C9 (Hsa)
- cyp-33C6 (CYtochrome P450 family): implicated via orthology, IEA based on CYP2C9 (Hsa)
- cyp-33C7 (CYtochrome P450 family): implicated via orthology, IEA based on CYP2C9 (Hsa)
- cyp-33C8 (CYtochrome P450 family): implicated via orthology, IEA based on CYP2C9 (Hsa)
- cyp-33C9 (CYtochrome P450 family): implicated via orthology, IEA based on CYP2C9 (Hsa)
- cyp-33D1 (CYtochrome P450 family): implicated via orthology, IEA based on CYP2C9 (Hsa)
- cyp-33D3 (CYtochrome P450 family): implicated via orthology, IEA based on CYP2C9 (Hsa)
- cyp-33E1 (CYtochrome P450 family): implicated via orthology, IEA based on CYP2C9 (Hsa)
- cyp-33E2 (CYtochrome P450 family): implicated via orthology, IEA based on CYP2C9 (Hsa)
- cyp-34A1 (CYtochrome P450 family): implicated via orthology, IEA based on CYP2C9 (Hsa)
- cyp-34A10 (CYtochrome P450 family): implicated via orthology, IEA based on CYP2C9 (Hsa)
- cyp-34A2 (CYtochrome P450 family): implicated via orthology, IEA based on CYP2C9 (Hsa)
- cyp-34A5 (CYtochrome P450 family): implicated via orthology, IEA based on CYP2C9 (Hsa)
- cyp-34A6 (CYtochrome P450 family): implicated via orthology, IEA based on CYP2C9 (Hsa)
- cyp-34A7 (CYtochrome P450 family): implicated via orthology, IEA based on CYP2C9 (Hsa)
- cyp-34A8 (CYtochrome P450 family): implicated via orthology, IEA based on CYP2C9 (Hsa)
- cyp-34A9 (CYtochrome P450 family): implicated via orthology, IEA based on CYP2C9 (Hsa)
- cyp-35A1 (CYtochrome P450 family): implicated via orthology, IEA based on CYP2C9 (Hsa)
- cyp-35A2 (CYtochrome P450 family): implicated via orthology, IEA based on CYP2C9 (Hsa)
- cyp-35A3 (CYtochrome P450 family): implicated via orthology, IEA based on CYP2C9 (Hsa)
- cyp-35A4 (CYtochrome P450 family): implicated via orthology, IEA based on CYP2C9 (Hsa)
- cyp-35A5 (CYtochrome P450 family): implicated via orthology, IEA based on CYP2C9 (Hsa)
- cyp-35B1 (CYtochrome P450 family): implicated via orthology, IEA based on CYP2C9 (Hsa)
- cyp-35B2 (CYtochrome P450 family): implicated via orthology, IEA based on CYP2C9 (Hsa)
- cyp-35B3 (CYtochrome P450 family): implicated via orthology, IEA based on CYP2C9 (Hsa)
- cyp-35C1 (CYtochrome P450 family): implicated via orthology, IEA based on CYP2C9 (Hsa)
- cyp-35D1 (putative cytochrome P450 cyp-35D1): implicated via orthology, IEA based on CYP2C9 (Hsa)
- cyp-36A1 (putative cytochrome P450 CYP36A1): implicated via orthology, IEA based on CYP2C9 (Hsa)
- dach-1 (CYtochrome P450 family): implicated via orthology, IEA based on CYP2C9 (Hsa)
- gdh-1 (Glutamate dehydrogenase): implicated via orthology, IEA based on GLUD1 (Hsa)
- hxk-1 (Phosphotransferase): implicated via orthology, IEA based on GCK (Hsa)
- hxk-3 (Phosphotransferase): implicated via orthology, IEA based on GCK (Hsa)
- nhr-35 (Nuclear hormone receptor family member nhr-35): implicated via orthology, IEA based on HNF4A (Hsa)
- nhr-49 (NR LBD domain-containing protein;Nuclear hormone receptor family member nhr-49): implicated via orthology, IEA based on HNF4A (Hsa)
- nhr-64 (Nuclear hormone receptor family member nhr-64): implicated via orthology, IEA based on HNF4A (Hsa)
- nhr-69 (Nuclear hormone receptor family member nhr-69): implicated via orthology, IEA based on HNF4A (Hsa)
- nmr-2 (Ionotropic glutamate receptor C-terminal domain-containing protein;PBPe domain-containing protein): marker via orthology, IEA based on Grin2b (Rno)

Further genes annotated to more specific terms (13):
- cpt-1 (carnitine O-palmitoyltransferase)
- W03F9.4 (Choline/carnitine acyltransferase domain-containing protein)
- T09F3.2 (uncharacterized protein)
- mct-4 (MFS domain-containing protein;Major facilitator superfamily (MFS) profile domain-containing protein)
- irk-3 (IRK_C domain-containing protein;Inward rectifier potassium channel C-terminal domain-containing protein)
- tbx-8 (T-box transcription factor tbx-8)
- hmgs-1 (Hydroxymethylglutaryl-CoA synthase)
- F54C8.1 (putative 3-hydroxyacyl-CoA dehydrogenase F54C8.1)
- mct-6 (Major facilitator superfamily (MFS) profile domain-containing protein)
- daf-2 (Insulin-like receptor subunit beta;Protein kinase domain-containing protein;receptor protein-tyrosine kinase)
- irk-2 (Inward rectifier potassium channel irk-1)
- mct-5 (Major facilitator superfamily (MFS) profile domain-containing protein)
- B0272.3 (putative 3-hydroxyacyl-CoA dehydrogenase B0272.3)
